GO0031513 nonmotile primary cilium
Homo sapiens, miEAA, miRWalk GO mature

microRNAs (17):
hsa-miR-17-5p hsa-miR-26b-5p hsa-miR-148b-3p hsa-miR-218-5p hsa-miR-101-3p hsa-miR-375-3p hsa-miR-93-5p hsa-miR-33a-5p hsa-miR-21-5p hsa-miR-18a-5p hsa-miR-192-5p hsa-miR-124-3p hsa-miR-215-5p hsa-miR-106b-5p hsa-miR-100-5p hsa-miR-92a-3p hsa-miR-335-5p
